Term: colon muscle
Species: Homo sapiens
Database: TISSUES (Jensen lab), knowledge channel; confidence from 1 to 5
Identifier: BTO:0004362
Parent terms: is a intestinal muscle; part of colon
Aspect: BrendaTissueOBO

Genes annotated directly (1):
- SMTN (smoothelin): confidence 4, UniProtKB-RC
